Organism: Drosophila melanogaster
Source: Alliance of Genome Resources curated wild-type expression

Genes expressed here (10):
- aop (anterior open): (embryonic stage 11, immunohistochemistry) PMID:15572130
- aos (argos): (embryonic stage 11, RNA in situ) PMID:15572130
- bond (james bond): (embryonic stage, RNA in situ) PMID:18804373
- Cat (Catalase): (embryonic stage 16, immunohistochemistry) PMID:15101064; (embryonic stage 13, immunohistochemistry) PMID:15101064; 13 more
- peb (pebbled): (embryonic stage 14, immunohistochemistry) PMID:10694415; (embryonic stage 11, immunohistochemistry) PMID:15572130
- pnt (pointed): (embryonic stage 11, in situ reporter) PMID:11171397
- rl (rolled): (embryonic stage 11, immunohistochemistry) PMID:15572130
- salm (spalt major): (embryonic stage 14, immunohistochemistry) PMID:12117809; (embryonic stage 17, immunohistochemistry) PMID:12117809; 3 more
- svp (seven up): (embryonic stage 11, in situ reporter) PMID:15572130
- vvl (ventral veins lacking): (embryonic stage, immunohistochemistry) PMID:11171397

Structure: embryonic/larval oenocyte precursor
Embryonic/larval oenocyte precursors first become apparent during stage 11 when a small group of cells encircling each chordotonal organ precursor cell C1 become sickle shaped, making a double ringed 'whorl' around C1. Shortly afterwards (stage 11-12) these cells delaminate in two waves, (inner cells first) and migrate away to form an 'abdominal larval oenocyte group'.
Identifier: FBbt:00007021
Synonyms: larval oenocyte precursor
Parent terms: is a developing embryonic structure; is a somatic precursor cell; part of late extended germ band embryo; part of dorsal closure embryo
